inositol catabolic process
Gallus gallus, Gene Ontology annotations

The chemical reactions and pathways resulting in the breakdown of inositol, 1,2,3,4,5,6-cyclohexanehexol, a growth factor for animals and microorganisms.

Identifier: GO:0019310
Synonyms: inositol breakdown; inositol catabolism; inositol degradation; vitamin Bh catabolic process; vitamin Bh catabolism
Parent terms: is a inositol metabolic process; is a polyol catabolic process
Aspect: biological process
Evidence codes: IBA biological aspect of ancestor; IEA electronic annotation

Genes annotated directly (1):
- MIOX (myo-inositol oxygenase): involved in, IEA; IBA
